microRNA set: GO0032020 isg15 protein conjugation
Species: Homo sapiens
Database: miEAA, miRWalk GO mature

microRNAs (5):
hsa-miR-1-3p, hsa-miR-146a-5p, hsa-miR-149-5p, hsa-miR-186-5p, hsa-miR-26b-5p
